# FZD1

Organism: Homo sapiens
Source: miEAA, NPInter mature

microRNAs (13):
- hsa-miR-19a-3p
- hsa-miR-19b-1-5p
- hsa-miR-19b-2-5p
- hsa-miR-362-3p
- hsa-miR-425-3p
- hsa-miR-431-3p
- hsa-miR-452-3p
- hsa-miR-500b-5p
- hsa-miR-501-3p
- hsa-miR-511-5p
- hsa-miR-548c-3p
- hsa-miR-578
- hsa-miR-626
